fnbp1l
Homo sapiens, Harmonizome dataset GeneRIF Biological Term Annotations

formin binding protein 1-like. The protein encoded by this gene binds to both CDC42 and N-WASP. This protein promotes CDC42-induced actin polymerization by activating the N-WASP-WIP complex and, therefore, is involved in a pathway that links cell surface signals to the actin cytoskeleton. Alternative splicing results in multiple transcript variants encoding different isoforms. [provided by RefSeq, Jul 2008] (NCBI Entrez Gene Database, 54874)

Set type: biological term
Association: gene-biological term associations from literature-supported statements describing functions of genes
Measurement: association by literature curation

Genes (2):
FNBP1L, TRIP10
